# ZNF557 (zinc finger protein 557)

Organism: Homo sapiens
Source: ChEA3 tissue library, lung
Content: genes co-expressed with the factor in samples of this tissue

Co-expressed genes (300):
ZNF527, MTO1, KIN, CA5A, ZNF891, GPALPP1, XKR4, ZNF506, ZNF483, RP11-111M22.2, ZNF568, TAF8, ZNF200, NPFFR1, CEP43, SLC25A45, LYRM7, NOL9, TCEANC2, ZNF383, INTS6, A1BG, CRYBB2P1, PGBD4, AP1M1,
FBXO48, LGI1, RP11-307A17.2, GOLGA8R, ZNF850, SCRG1, ZFP14, RPS6KA5, ACSL6, ZNF419, ZNF426, XPNPEP3, NKAP, ABRAXAS1, ZNF793, C2orf81, MMS22L, SLC36A2, ZBTB25, NANOG, SLC35E3, FEM1A, CTC-281F24.3, CATSPERG, ZDHHC15,
ZNF556, C3orf70, SCLY, HINFP, TRIM72, ZNF788P, SERPINA10, ZNF234, ZKSCAN3, HEMK1, NIBAN3, SFXN2, OLA1P3, METTL21A, ALG11, ZNF674, CTD-2521M24.4, RAD51D, MGAT4C, YIPF4, ZNF665, ZNF667, ZNF493, PRKN, GUSBP3,
PIK3C3, ICA1L, C5AR2, ZBTB8B, CRPPA, MOGAT3, ZNF8, TCF23, PDE6A, CHST6, OPRD1, CFAP92, RP11-286N22.8, PAAF1, GPR137C, MYO15A, MCF2L2, RNFT2, ZNF562, ZNF7, SLC24A4, EFCAB11, KIF6, FRRS1L, LCLAT1,
SLC7A14, ANKLE1, ACSF3, LRCH3, C4orf36, FAM221A, HNRNPA1P54, ZNF785, SPMIP5, TSLIG3C, RILPL1, TPH2, MORN3, CRX, ZNF333, NOX5, CCDC171, ZNF549, DMC1, ZNF268, ACSM2B, ARL10, ZNF713, NOS1, IGHVII-30-43,
ZNF26, PPP5D1P, PKD1L2, TTC7B, HELB, ZNF519, KCNMB1, PIGP, FGF13, GSTO2, CYB5R5, ZNF766, HYKK, THAP6, SLC60A2, PDZD7, SCAND2P, INO80C, KIR3DX1, TMEM266, CCDC122, MRPS17P1, ASB3, CDH8, NUGGC,
TBC1D32, CYB561A3, CICP27, NUBPL, RP5-1000K24.2, MEIOC, VPS53, KCNB1, EYS, RP11-10O17.1, ZNF555, C15orf40, CCDC150, EFCAB12, MTRFR, CHST12, CCDC30, EFCAB3, ZNF320, MAS1, KLHL33, HAMP, ZNF382, HLA-L, PLEKHD1,
EIF4E, TBCK, CNR2, CFAP107, CFAP97D1, ARSG, ZNF445, ZNF835, RP11-551L14.4, GABPB2, FAM153B, ATXN3, RP11-646I6.3, ANKS4B, AGO3, C2orf92, RP11-484L7.2, ZNF169, SLC26A8, UTS2B, GRIN2B, TRIM73, MYLK3, LRRC57, ZNF814,
ZNF225, GYG2P1, PDE12, RP11-229P13.2, SHISA9, ATP6V0A2, ANKS1B, POU5F1B, RP11-308D16.2, RDH16, MPLKIP, PIAS2, XRCC2, CCDC90B, RASGRP3, ZNF19, KIAA2012, ORC6, ACSM2A, RP11-9J18.1, CACNA1E, PCDHA4, STXBP4, NME7, DPY19L2P2,
GSG1, RP11-74M13.4, MROH7, RGMA, ZNF778, MED9, COL19A1, ZYG11A, AC008072.1, DISP2, CNGB1, GTF2IP13, CSPG4P12, ZNF670-ZNF695, ZNF37BP, FAM186A, PEX26, HRG, ANKRD30B, ACOT11, INPP5B, BCAS4, RP1L1, ZNF529, SLC2A5,
WTIP, DRC8, METTL2B, GABRG3, ABHD12B, DMAC2L, SLC1A6, FAM228B, XKR9, MYT1L, ZNF284, PGBD2, CMSS1, RP11-192H23.4, KCNA7, METTL8, ZC3H11D, AC008132.13, DNAL1, LRRTM4, CYB5R4, LCN15, PSPN, C2CD3, ADGRD2,
LRRC2, SFXN5, SLC22A25, TYW5, ZNF471, ST8SIA1, ST3GAL2, GADL1, RP1-76C18.1, SLC24A2, IGFL4, CYP3A5, ACBD7, CFAP69, SLC14A2, HTN1, ABHD18, RP11-484L7.1, OPHN1, AP3B2, CCDC169, UGGT2, SLC38A9, SHC4, GREB1
